Set: PMC6617737-13059 2019 1747 MOESM1 ESM.xlsx-Table S7 szDMP OLIG2-Unnamed 22 OLIG2
Species: Homo sapiens
Database: Enrichr library Rummagene transcription factors
Study: PMC6617737
Set type: gene sets mined from supplementary tables of open-access papers
Resource: https://rummagene.com/

Genes (79):
RUNX1, PHACTR1, STUM, PCDH9, LYZL4, TRIM49B, TMEM59, IGFBP7, SORCS1, NCKAP5, SERPINB3, TRIM64, PDHA2, TRIM51G, PPP1R3A, TRIM43, KCNK1, NT5C2, ZNF322, MYLK4, GRM3, ZNF3, CYLC2, PINK1, VWDE,
TRIM43B, CBLN4, PRKG1, EXOC4, GJD2, FBXO15, UNC45B, VPS13B, GXYLT1, TRIM77, TTN, SNRNP27, MERTK, PAM, CAND1, ALG10, PPP1R9A, ATP13A3, NECTIN1, COASY, PEBP4, TTLL5, ST8SIA5, ADH7, TMEM33,
KRT72, LRMDA, TRIM64B, ALG10B, COL4A4, TRIM51, HCN1, INVS, PDE4B, KHDRBS3, ARHGEF38, POU6F2, GPX5, TRIM49, TRIM49D1, OSBPL1A, PCBP3, CNTNAP2, TUBGCP5, TRIM64C, SERPINB4, CFAP61, SLC35F4, MMP27, TRIM49D2,
TRIM49C, USH2A, PRKCE, TRPS1
